Chronic fatigue syndrome
Homo sapiens, Enrichr library PheWeb 2019

Set type: genes mapped to variants associated with a trait
Resource: http://pheweb.sph.umich.edu/

Genes (13):
ARRDC3 BBS9 CCR8 CREB5 EDN2 EPHA7 FHIT FRMD3 LINGO2 MN1 STPG2 STRIP1 TRAPPC9
